FBXO7 (Homo sapiens): relations recorded in curated interaction databases

FBXO7 interacts with AARSD1 (IntAct/BioGRID) [PMID 28514442, 33961781]; AATF (BioGRID) [PMID 27503909]; ABCF2 (BioGRID) [PMID 27503909]; ABCF3 (BioGRID) [PMID 27503909]; ABL1 (BioGRID) [PMID 27503909]; ACOT8 (BioGRID) [PMID 27503909]; ACSL5 (BioGRID) [PMID 27503909]; ACSM3 (BioGRID) [PMID 27503909]; ACTC1 (BioGRID) [PMID 27503909]; ACVR1 (BioGRID) [PMID 27503909]; ACVR2B (BioGRID) [PMID 27503909]; AGO3 (BioGRID) [PMID 33961781]; AIFM1 (BioGRID) [PMID 27503909]; AK8 (BioGRID) [PMID 27503909]; AKAP14 (BioGRID) [PMID 27503909]; AKIRIN2 (BioGRID) [PMID 27503909]; AKT3 (BioGRID) [PMID 27503909]; ALKBH3 (BioGRID) [PMID 27503909]; AMOT (BioGRID) [PMID 27503909]; AMOTL2 (BioGRID) [PMID 27503909]; ANGPTL7 (BioGRID) [PMID 27503909]; ANKRD36BP1 (BioGRID) [PMID 27503909]; ANKRD39 (BioGRID) [PMID 33961781]; ANP32E (BioGRID) [PMID 27503909]; APEX1 (BioGRID) [PMID 27503909].
FBXO7 interacts with APOBEC3C (BioGRID) [PMID 27503909]; APOBEC4 (BioGRID) [PMID 27503909]; ARIH1 (BioGRID) [PMID 27565346]; ASB3 (BioGRID) [PMID 27503909]; ASPH (BioGRID) [PMID 27503909]; ASPHD1 (BioGRID) [PMID 27503909]; ATAD3A (BioGRID) [PMID 27503909]; ATAT1 (BioGRID) [PMID 27503909]; ATF2 (BIND) [PMID 15546613]; ATF5 (BioGRID) [PMID 27503909]; ATG7 (BioGRID) [PMID 33961781]; ATP1A1 (BioGRID) [PMID 27503909]; ATP5F1A (BioGRID) [PMID 27503909]; ATP5F1C (BioGRID) [PMID 27503909]; BAG2 (BioGRID) [PMID 33291077]; BAG3 (BioGRID) [PMID 27503909]; BAG6 (BioGRID) [PMID 27503909, 34060591]; BCAT1 (IntAct/BioGRID) [PMID 26186194, 28514442, 33961781]; BCKDK (BioGRID) [PMID 27503909]; BIRC2 (BioGRID/HPRD) [PMID 16510124, 22212761, 27503909]; BIRC3 (HPRD) [PMID 16510124]; BLK (BioGRID) [PMID 27503909]; BRAP (BioGRID) [PMID 35831314]; BRCC3 (BioGRID) [PMID 35831314]; BUB1 (BioGRID) [PMID 27503909].
FBXO7 interacts with BUB1B (BioGRID) [PMID 27503909]; C11orf16 (BioGRID) [PMID 27503909]; C15orf48 (BioGRID) [PMID 27503909]; C1orf105 (BioGRID) [PMID 27503909]; C1orf115 (BioGRID) [PMID 27503909]; C22orf31 (BioGRID) [PMID 27503909]; C2orf88 (BioGRID) [PMID 27503909]; C3orf52 (BioGRID) [PMID 33961781]; C6orf141 (IntAct/BioGRID) [PMID 28514442, 33961781]; CACYBP (BioGRID) [PMID 27503909]; CAD (BioGRID) [PMID 27503909]; CAMK1 (BioGRID) [PMID 27503909]; CAND1 (BioGRID) [PMID 35182481, 35831314]; CAPN5 (BioGRID) [PMID 27503909]; CASQ2 (BioGRID) [PMID 27503909]; CCBE1 (BioGRID) [PMID 27503909]; CCDC102B (IntAct/BioGRID) [PMID 28514442]; CCDC186 (BioGRID) [PMID 27503909]; CCDC6 (BioGRID) [PMID 27503909]; CCDC60 (BioGRID) [PMID 27503909]; CCDC88C (BioGRID) [PMID 27503909]; CCND1 (BIND) [PMID 16096642]; CCND3 (BIND) [PMID 16096642]; CCNE2 (BioGRID) [PMID 27503909]; CCT4 (BioGRID) [PMID 27503909].
FBXO7 interacts with CCT6A (BioGRID) [PMID 27503909]; CCT8L2 (BioGRID) [PMID 33961781]; CDC34 (BioGRID) [PMID 10531035, 27497298]; CDK10 (BioGRID) [PMID 27503909]; CDK14 (BioGRID) [PMID 27503909]; CDK6 (BIND/BioGRID) [PMID 16096642, 18495667]; CDKN1B (BIND) [PMID 16096642]; CELA3A (IntAct/BioGRID) [PMID 28514442, 33961781]; CENPJ (BioGRID) [PMID 27503909]; CEP112 (BioGRID) [PMID 27503909]; CFAP300 (BioGRID) [PMID 27503909]; CFL1 (BioGRID) [PMID 27503909]; CHCHD2 (BioGRID) [PMID 27503909]; CHCHD6 (BioGRID) [PMID 27503909]; CHMP2B (BioGRID) [PMID 27503909]; CHMP3 (BioGRID) [PMID 27503909]; CIB2 (BioGRID) [PMID 33961781]; CILK1 (BioGRID) [PMID 27503909]; CIRBP (BioGRID) [PMID 27503909]; CKAP2 (BioGRID) [PMID 27503909]; CLHC1 (BioGRID) [PMID 27503909]; CLIP3 (BioGRID) [PMID 27503909]; CLPP (BioGRID) [PMID 32628020]; CLTC (BioGRID) [PMID 27503909]; CMTR2 (BioGRID) [PMID 27503909].
FBXO7 interacts with CNOT1 (BioGRID) [PMID 27503909]; CNOT7 (BioGRID) [PMID 27503909]; COLEC12 (BioGRID) [PMID 27503909]; COPS2 (IntAct/BioGRID) [PMID 26186194, 28514442, 33961781]; COPS3 (IntAct/BioGRID) [PMID 28514442, 33961781]; COPS4 (IntAct/BioGRID) [PMID 28514442, 33961781]; COPS5 (IntAct/BioGRID) [PMID 21145461, 28514442, 33961781]; COPS6 (IntAct/BioGRID) [PMID 19615732, 21145461, 28514442, 33961781]; COPS7A (IntAct/BioGRID) [PMID 28514442, 33961781]; COPS7B (IntAct/BioGRID) [PMID 28514442, 33961781]; COPS8 (BioGRID) [PMID 33961781]; CPEB4 (BioGRID) [PMID 27503909]; CRBN (BioGRID) [PMID 29370161, 30026574]; CRMA (BioGRID) [PMID 27503909]; CRNKL1 (IntAct/BioGRID) [PMID 26496610]; CSNK1E (BioGRID) [PMID 27503909]; CUL1 (IntAct/BioGRID/HPRD) [PMID 10531035, 15145941, 16278047, 18495667, 21145461, 26496610 and 7 more]; CXCL12 (BioGRID) [PMID 27503909]; CXCL9 (BioGRID) [PMID 27503909]; DCUN1D1 (BioGRID) [PMID 35831314]; DDRGK1 (BioGRID) [PMID 27503909]; DDX10 (BioGRID) [PMID 27503909]; DDX17 (BioGRID) [PMID 27503909]; DDX5 (BioGRID) [PMID 27503909]; DENND4A (BIND) [PMID 14980218].
FBXO7 interacts with DHRS2 (BioGRID) [PMID 27503909]; DHX40 (BioGRID) [PMID 27503909]; DHX9 (BioGRID) [PMID 27503909]; DLGAP5 (BioGRID) [PMID 15145941]; DNAH14 (BioGRID) [PMID 27503909]; DNAI2 (BioGRID) [PMID 33961781]; DNAJA1 (BioGRID) [PMID 27503909]; DNAJA2 (BioGRID) [PMID 27503909]; DNAJA3 (BioGRID) [PMID 27503909]; DNAJB12 (BioGRID) [PMID 27503909]; DNAJB6 (BioGRID) [PMID 27503909]; DNAJC30 (BioGRID) [PMID 27503909]; DPY19L2P1 (BioGRID) [PMID 27503909]; DRAP1 (BioGRID) [PMID 27503909]; DUSP22 (IntAct/BioGRID) [PMID 28514442]; DYNC1H1 (BioGRID) [PMID 27503909]; E2F1 (BIND) [PMID 11799066, 11799067]; E2F4 (BIND) [PMID 11799066, 11799067, 15525513, 15782160]; EDEM1 (BioGRID) [PMID 32423001]; EEF1AKMT2 (BioGRID) [PMID 33961781]; EEF1AKMT3 (BioGRID) [PMID 33961781]; EEF1D (BioGRID) [PMID 27503909]; EIF4A2 (BioGRID) [PMID 27503909]; EIF4G1 (BioGRID) [PMID 27503909]; ELF4 (HPRD) [PMID 16581786].
FBXO7 interacts with ELOC (IntAct/BioGRID) [PMID 26496610]; EP400P1 (BioGRID) [PMID 27503909]; EPHA3 (BioGRID) [PMID 27503909]; EPHB2 (BioGRID) [PMID 27503909]; EPHB3 (BioGRID) [PMID 27503909]; EPHB4 (BioGRID) [PMID 27503909]; EPRS1 (BioGRID) [PMID 27503909]; ERBB2 (BioGRID) [PMID 27503909]; ERICH2 (BioGRID) [PMID 27503909]; ESF1 (IntAct/BioGRID) [PMID 26496610]; ESPL1 (IntAct/BioGRID) [PMID 26496610]; ESR1 (BIND) [PMID 16009131]; EXD2 (BioGRID) [PMID 32877691]; EYA2 (BioGRID) [PMID 35182481]; FARSA (BioGRID) [PMID 27503909]; FASN (BioGRID) [PMID 27503909]; FBL (BioGRID) [PMID 27503909]; FBXO4 (BioGRID) [PMID 35831314]; FBXW2 (IntAct/BioGRID) [PMID 26496610, 28514442, 33961781]; FGF10 (BioGRID) [PMID 27503909]; FGF13 (BioGRID) [PMID 27503909]; FGFR1 (BioGRID) [PMID 27503909]; FGFR2 (BioGRID) [PMID 27503909]; FGFR3 (IntAct) [PMID 32814053]; FLOT1 (BioGRID) [PMID 33961781].
FBXO7 interacts with FMOD (BioGRID) [PMID 27503909]; FOXA1 (BIND) [PMID 16009131]; FOXO4 (BioGRID) [PMID 34800438]; FUT8 (BioGRID) [PMID 27503909]; FYTTD1 (BioGRID) [PMID 27503909]; GADD45GIP1 (BioGRID) [PMID 27503909]; GAPDH (BioGRID) [PMID 27503909]; GBF1 (IntAct/BioGRID) [PMID 26496610]; GBP2 (BioGRID) [PMID 27503909]; GEMIN2 (BioGRID) [PMID 27503909]; GET4 (BioGRID) [PMID 27503909, 34060591]; GGA2 (BioGRID) [PMID 27503909]; GLCE (BioGRID) [PMID 27503909]; GLIPR2 (BioGRID) [PMID 27503909]; GLRX2 (BioGRID) [PMID 27503909]; GMCL2 (BioGRID) [PMID 27503909]; GNL3 (BioGRID) [PMID 27503909]; GNLY (BioGRID) [PMID 27503909]; GORAB (BioGRID) [PMID 27503909]; GPAM (BioGRID) [PMID 27503909]; GPKOW (BioGRID) [PMID 27503909]; GPS1 (IntAct/BioGRID) [PMID 28514442, 33961781]; GRK6 (BioGRID) [PMID 27503909]; GSK3B (BioGRID) [PMID 27503909]; H1-0 (BioGRID) [PMID 27503909].
FBXO7 interacts with H2AZ2 (BioGRID) [PMID 27503909]; H3-3A (BioGRID) [PMID 27503909]; H3-3B (BioGRID) [PMID 27503909]; H3-4 (BIND) [PMID 15680324]; HADH (BioGRID) [PMID 27503909]; HDLBP (BioGRID) [PMID 27503909]; HEATR6 (BIND) [PMID 16009131]; HINT3 (BioGRID) [PMID 33961781]; HMG20A (BioGRID) [PMID 27503909]; HMG20B (BioGRID) [PMID 27503909]; HMGB2 (BioGRID) [PMID 27503909]; HMGCS2 (BioGRID) [PMID 27503909]; HNRNPCL2 (BioGRID) [PMID 33961781]; HNRNPF (BioGRID) [PMID 27503909]; HNRNPH1 (BioGRID) [PMID 27503909]; HNRNPH2 (BioGRID) [PMID 27503909]; HNRNPK (BioGRID) [PMID 27503909]; HNRNPM (BioGRID) [PMID 27503909]; HNRNPU (BioGRID) [PMID 27503909]; HOXA7 (BioGRID) [PMID 33961781]; HOXB8 (BioGRID) [PMID 33961781]; HPF1 (BioGRID) [PMID 27503909]; HPSE (IntAct/BioGRID) [PMID 26496610]; HSP90AA1 (BioGRID) [PMID 27503909]; HSPA5 (BioGRID) [PMID 27503909].
FBXO7 interacts with HSPA9 (BioGRID) [PMID 27503909]; HSPD1 (IntAct/BioGRID) [PMID 26496610, 27503909]; HUWE1 (BioGRID) [PMID 27503909]; IDH2 (BioGRID) [PMID 27503909]; IFT88 (BioGRID) [PMID 27503909]; IL4 (BioGRID) [PMID 27503909]; IL7 (BioGRID) [PMID 27503909]; ILKAP (BioGRID) [PMID 27503909]; INF2 (BioGRID) [PMID 33961781]; INKA2 (BioGRID) [PMID 27503909]; INPP5K (BioGRID) [PMID 27503909]; INTS7 (BioGRID) [PMID 27503909]; IPO9 (BioGRID) [PMID 27503909]; IRF3 (BioGRID) [PMID 27503909]; IRS4 (BioGRID) [PMID 27503909]; JADE2 (BioGRID) [PMID 27503909]; JTB (BIND) [PMID 10531037, 16096642]; JUN (BIND) [PMID 15546613]; KCNAB1 (BioGRID) [PMID 27503909]; KCNMA1 (BioGRID) [PMID 29370161]; KCTD14 (BioGRID) [PMID 27503909]; KHDRBS3 (BioGRID) [PMID 27503909]; KIAA1586 (BioGRID) [PMID 27503909]; KIF12 (BioGRID) [PMID 27503909]; KIFC3 (BioGRID) [PMID 27503909].
FBXO7 interacts with KIRREL3-AS3 (BioGRID) [PMID 27503909]; KLF4 (BioGRID) [PMID 27503909]; KMO (BioGRID) [PMID 27503909]; KPNA5 (BioGRID) [PMID 27503909]; KRT6C (BioGRID) [PMID 27503909]; LETMD1 (BioGRID) [PMID 27503909]; LGALS3BP (BioGRID) [PMID 27503909]; LGI1 (BioGRID) [PMID 33961781]; LIMK1 (BioGRID) [PMID 27503909]; LIMK2 (BioGRID) [PMID 27503909]; LMNA (BioGRID) [PMID 27503909]; LOXL2 (IntAct/BioGRID) [PMID 28514442, 33961781]; LRRC20 (BioGRID) [PMID 27503909]; LRRC8E (BioGRID) [PMID 27503909]; LRRFIP1 (BioGRID) [PMID 27503909]; MAGED1 (BioGRID) [PMID 24947323, 27503909]; MAK (BioGRID) [PMID 27503909]; MAP2K6 (BioGRID) [PMID 27503909]; MAPK10 (BioGRID) [PMID 27503909]; MAPK9 (BioGRID) [PMID 27503909]; MAPRE2 (BioGRID) [PMID 27503909]; MARK2 (BioGRID) [PMID 27503909]; MARK3 (BioGRID) [PMID 27503909]; MAT2A (BioGRID) [PMID 35831314]; MATR3 (BioGRID) [PMID 27503909].
FBXO7 interacts with MBD5 (BioGRID) [PMID 27503909]; MBNL1 (BioGRID) [PMID 27503909]; MCM2 (BioGRID) [PMID 27503909]; MCM5 (BioGRID) [PMID 27503909]; MCM7 (BioGRID) [PMID 27503909]; MDK (BioGRID) [PMID 27503909]; MED22 (BioGRID) [PMID 27503909, 33961781]; MED27 (BioGRID) [PMID 27503909]; MEF2D (BioGRID) [PMID 27503909]; MEST (BioGRID) [PMID 27503909]; MIS18BP1 (BioGRID) [PMID 27503909]; MITF (BioGRID) [PMID 27503909]; MMP13 (BioGRID) [PMID 27503909]; MMP8 (BioGRID) [PMID 27503909]; MNDA (BioGRID) [PMID 27503909]; MOB3A (BioGRID) [PMID 27503909]; MOB3C (BioGRID) [PMID 27503909]; MPG (BioGRID) [PMID 27503909]; MPP3 (BioGRID) [PMID 27503909]; MPZL1 (BioGRID) [PMID 27503909]; MRM3 (BioGRID) [PMID 27503909]; MRPL21 (BioGRID) [PMID 27503909]; MRPL27 (BioGRID) [PMID 27503909]; MRPS14 (BioGRID) [PMID 27503909]; MTHFD1 (BioGRID) [PMID 27503909].
FBXO7 interacts with MTIF3 (BioGRID) [PMID 27503909]; MTUS1 (BioGRID) [PMID 27503909]; MYOG (BioGRID) [PMID 27503909]; NANS (BioGRID) [PMID 27503909]; NCL (BioGRID) [PMID 27503909]; NDE1 (BioGRID) [PMID 27503909]; NECTIN3 (IntAct/BioGRID) [PMID 26496610]; NEDD8 (BioGRID) [PMID 27503909]; NFIA (BioGRID) [PMID 27503909]; NFIC (BioGRID) [PMID 27503909]; NFKB1 (BioGRID) [PMID 32933748]; NKD2 (BioGRID) [PMID 27503909]; NMNAT2 (BioGRID) [PMID 33961781]; NPAS1 (BioGRID) [PMID 33961781]; NPHP1 (BioGRID) [PMID 27503909]; NPRL2 (BioGRID) [PMID 33961781]; NR2C2 (BioGRID) [PMID 30463901]; NSFL1C (IntAct/BioGRID) [PMID 26496610]; NT5C (BioGRID) [PMID 33961781]; NTPCR (BioGRID) [PMID 27503909]; NUDT16L1 (BioGRID) [PMID 27503909]; NUMB (BioGRID) [PMID 27503909]; NVL (BioGRID) [PMID 27503909]; ODF2L (BioGRID) [PMID 27503909]; OLFM2 (BioGRID) [PMID 33961781].
FBXO7 interacts with OLFML2A (BioGRID) [PMID 27503909]; OR14K1 (BioGRID) [PMID 27503909]; ORC3 (BioGRID) [PMID 27503909]; OSTF1 (BioGRID) [PMID 27503909]; PABPC1 (BioGRID) [PMID 27503909]; PABPC3 (BioGRID) [PMID 27503909]; PACRG (BioGRID) [PMID 27503909]; PAFAH1B1 (BioGRID) [PMID 27503909]; PAK6 (BioGRID) [PMID 27503909]; PANX1 (IntAct/BioGRID) [PMID 26496610]; PARP10 (IntAct/BioGRID) [PMID 26496610]; PCBD2 (BioGRID) [PMID 27503909]; PCBP1 (BioGRID) [PMID 27503909]; PCBP2 (BioGRID) [PMID 27503909]; PCM1 (BioGRID) [PMID 27503909]; PDCD7 (BioGRID) [PMID 27503909]; PDE12 (BioGRID) [PMID 27503909]; PDE3A (IntAct/BioGRID) [PMID 26496610]; PDE4D (BioGRID) [PMID 27503909]; PDGFB (BioGRID) [PMID 27503909]; PDIA6 (BioGRID) [PMID 35182481]; PEX5 (BioGRID) [PMID 33961781]; PGAP4 (BioGRID) [PMID 27503909]; PHB2 (BioGRID) [PMID 27503909]; PHGDH (BioGRID) [PMID 27503909].
FBXO7 interacts with PHLDA1 (BioGRID) [PMID 27503909]; PIEZO1 (BioGRID) [PMID 27503909]; PIGY (BioGRID) [PMID 27503909]; PIM1 (BioGRID) [PMID 27503909]; PIM2 (BioGRID) [PMID 27503909]; PINK1 (IntAct/BioGRID) [PMID 23933751, 32493843]; PKM (BioGRID) [PMID 27503909]; PLEKHA1 (BioGRID) [PMID 27503909]; PNOC (BioGRID) [PMID 27503909]; PNRC2 (BioGRID) [PMID 27503909]; POLDIP2 (BioGRID) [PMID 27503909]; POLR2A (BIND) [PMID 15899964, 16009131]; POLR2K (BioGRID) [PMID 27503909]; PPARD (BioGRID) [PMID 33961781]; PPHLN1 (BioGRID) [PMID 27503909]; PPP1CB (BioGRID) [PMID 27503909]; PPP1R17 (BioGRID) [PMID 27503909]; PPP1R21 (BioGRID) [PMID 27503909]; PPP2R1A (BioGRID) [PMID 27503909]; PRAME (BioGRID) [PMID 27503909]; PRICKLE2 (BioGRID) [PMID 27503909]; PRKACB (BioGRID) [PMID 27503909]; PRKCA (BioGRID) [PMID 27503909]; PRKCB (BioGRID) [PMID 27503909]; PRKCG (BioGRID) [PMID 27503909].
FBXO7 interacts with PRKCSH (BioGRID) [PMID 35182481]; PRKN (IntAct/BioGRID) [PMID 23933751, 35509820]; PRMT1 (IntAct/BioGRID) [PMID 26496610, 27503909]; PRPF31 (BioGRID) [PMID 27503909]; PRPF8 (BioGRID) [PMID 27503909]; PRRC2B (BioGRID) [PMID 27503909]; PSMA1 (BioGRID) [PMID 27503909]; PSMA2 (BioGRID) [PMID 27497298, 27503909, 33961781]; PSMA3 (IntAct/BioGRID) [PMID 25416956, 25910212, 27503909]; PSMA4 (BioGRID) [PMID 27503909]; PSMA5 (BioGRID) [PMID 27503909, 33961781]; PSMA6 (IntAct/BioGRID) [PMID 26496610, 27497298, 27503909]; PSMA7 (BioGRID) [PMID 27503909]; PSMB1 (IntAct/BioGRID) [PMID 27497298, 27503909, 28514442, 33961781]; PSMB2 (IntAct/BioGRID) [PMID 27503909, 28514442, 33961781, 35182481]; PSMB3 (IntAct/BioGRID) [PMID 27497298, 27503909, 28514442, 33961781]; PSMB4 (IntAct/BioGRID) [PMID 26186194, 27497298, 28514442, 33961781, 35182481]; PSMB5 (BioGRID) [PMID 27497298, 27503909]; PSMB6 (BioGRID) [PMID 27497298, 27503909]; PSMB7 (IntAct/BioGRID) [PMID 26186194, 28514442, 33961781, 35182481]; PSMB9 (IntAct/BioGRID) [PMID 26186194, 28514442, 33961781]; PSMC1 (BioGRID) [PMID 27503909]; PSMC5 (BioGRID) [PMID 27497298, 27503909]; PSMD1 (BioGRID) [PMID 27503909]; PSMD3 (BioGRID) [PMID 27503909].
FBXO7 interacts with PSME1 (IntAct/BioGRID) [PMID 27497298, 28514442]; PSME2 (IntAct/BioGRID) [PMID 28514442, 33961781]; PSME3 (IntAct/BioGRID) [PMID 25416956, 27497298]; PSMF1 (IntAct/BioGRID) [PMID 18495667, 25416956, 25910212, 26496610, 27497298, 27503909 and 4 more]; PSMG2 (IntAct/BioGRID) [PMID 26186194, 28514442, 33961781]; PTGES3L-AARSD1 (IntAct/BioGRID) [PMID 28514442, 33961781]; PTH (BioGRID) [PMID 27503909]; PUF60 (BioGRID) [PMID 27503909]; PUSL1 (BioGRID) [PMID 27503909]; QKI (BioGRID) [PMID 27503909, 33961781]; RACK1 (BioGRID) [PMID 27503909]; RAP1GAP (BioGRID) [PMID 33961781]; RBBP4 (BioGRID) [PMID 27503909]; RBBP6 (IntAct/BioGRID) [PMID 18230642, 18624398]; RBFOX2 (IntAct/BioGRID) [PMID 26186194, 28514442, 33961781]; RBL2 (BIND) [PMID 15525513]; RBM14 (BioGRID) [PMID 27503909]; RBM23 (BioGRID) [PMID 27503909]; RBM33 (BioGRID) [PMID 27503909]; RBM39 (BioGRID) [PMID 27503909]; RBX1 (BIND/BioGRID) [PMID 16096642, 27497298, 27503909, 33504946, 33961781, 34060591]; RCC1 (BioGRID) [PMID 27503909]; REEP3 (BioGRID) [PMID 27503909]; REEP4 (BioGRID) [PMID 27503909]; RELA (BIND) [PMID 14527995].
FBXO7 interacts with RET (BioGRID) [PMID 27503909]; RFXANK (BioGRID) [PMID 33961781]; RGS1 (BioGRID) [PMID 27503909]; RGS22 (BioGRID) [PMID 27503909]; RNF121 (BioGRID) [PMID 27503909]; RNF181 (IntAct/BioGRID) [PMID 28514442, 33961781]; RNF20 (BioGRID) [PMID 27503909, 35831314]; RNF40 (BioGRID) [PMID 35831314]; RORB (BioGRID) [PMID 27503909]; RPL10 (BioGRID) [PMID 27503909]; RPL11 (BioGRID) [PMID 27503909]; RPL14 (BioGRID) [PMID 27503909]; RPL17 (BioGRID) [PMID 27503909]; RPL21 (BioGRID) [PMID 27503909]; RPL23 (BioGRID) [PMID 27503909]; RPL26 (BioGRID) [PMID 27503909]; RPL26L1 (BioGRID) [PMID 27503909]; RPL36A (BioGRID) [PMID 27503909]; RPL37A (BioGRID) [PMID 27503909]; RPL3L (BioGRID) [PMID 27503909]; RPL6 (BioGRID) [PMID 27503909]; RPN1 (BioGRID) [PMID 27503909]; RPS11 (BioGRID) [PMID 27503909]; RPS12 (BioGRID) [PMID 27503909]; RPS15A (BioGRID) [PMID 27503909].
FBXO7 interacts with RPS16 (BioGRID) [PMID 27503909]; RPS18 (BioGRID) [PMID 27503909]; RPS19BP1 (BioGRID) [PMID 27503909]; RPS2 (BioGRID) [PMID 27503909]; RPS20 (BioGRID) [PMID 27503909]; RPS24 (BioGRID) [PMID 27503909]; RPS25 (BioGRID) [PMID 27503909]; RPS26 (BioGRID) [PMID 27503909]; RPS27 (BioGRID) [PMID 27503909]; RPS27A (BioGRID) [PMID 27503909]; RPS3 (BioGRID) [PMID 27503909]; RPS3A (BioGRID) [PMID 27503909]; RPS6KA3 (BioGRID) [PMID 27503909]; RPS6KB1 (BioGRID) [PMID 27503909]; RPSA (BioGRID) [PMID 27503909]; RSL24D1 (BioGRID) [PMID 27503909]; RUVBL1 (BioGRID) [PMID 27503909]; RUVBL2 (BioGRID) [PMID 27503909]; RWDD4 (BioGRID) [PMID 27503909]; S100A13 (BioGRID) [PMID 27503909]; S100A16 (BioGRID) [PMID 27503909]; S100B (BioGRID) [PMID 27503909]; SAMHD1 (BioGRID) [PMID 27503909]; SAP18 (BioGRID) [PMID 33961781]; SBF2 (BioGRID) [PMID 35182481].
FBXO7 interacts with SCARA5 (BioGRID) [PMID 27503909]; SDCCAG8 (BioGRID) [PMID 27503909]; SEC16B (BioGRID) [PMID 27503909]; SEC24C (IntAct/BioGRID) [PMID 21988832]; SELENBP1 (BioGRID) [PMID 33961781]; SEM1 (IntAct/BioGRID) [PMID 24811749]; SERBP1 (BioGRID) [PMID 27503909]; SET (BioGRID) [PMID 27503909]; SF3B3 (BioGRID) [PMID 27503909]; SFR1 (BioGRID) [PMID 27503909]; SFXN1 (BioGRID) [PMID 27503909]; SHANK3 (IntAct/BioGRID) [PMID 21653829]; SHMT1 (BioGRID) [PMID 27503909]; SHMT2 (BioGRID) [PMID 27503909, 35182481]; SIRT1 (IntAct/BioGRID) [PMID 26496610]; SIX1 (BioGRID) [PMID 35182481]; SKAP2 (BioGRID) [PMID 33961781]; SKP1 (BIND/IntAct/DIP/BioGRID/HPRD) [PMID 10531035, 10531037, 15145941, 16096642, 16278047, 20596027 and 11 more]; SLAIN1 (BioGRID) [PMID 27503909]; SLC25A1 (BioGRID) [PMID 27503909]; SLC25A11 (BioGRID) [PMID 27503909]; SLC25A13 (BioGRID) [PMID 27503909]; SLC25A26 (BioGRID) [PMID 27503909]; SLC25A3 (BioGRID) [PMID 27503909]; SLC25A5 (BioGRID) [PMID 27503909].
FBXO7 interacts with SLC25A6 (BioGRID) [PMID 27503909]; SLC35B3 (BioGRID) [PMID 27503909]; SLC7A6OS (BioGRID) [PMID 27503909]; SMARCD1 (BioGRID) [PMID 27503909]; SMOC2 (BioGRID) [PMID 27503909]; SNAP25 (BioGRID) [PMID 27503909]; SNRPA (BioGRID) [PMID 27503909]; SNX33 (BioGRID) [PMID 27503909]; SON (BioGRID) [PMID 27503909]; SOX9 (BioGRID) [PMID 35242855]; SP1 (BIND) [PMID 14980218]; SPATA4 (BioGRID) [PMID 27503909]; SPDYA (BioGRID) [PMID 27503909]; SPRY2 (BioGRID) [PMID 27503909]; SRCIN1 (BioGRID) [PMID 27503909]; SRM (BioGRID) [PMID 27503909]; SRPK3 (BioGRID) [PMID 27503909]; SRRT (IntAct/BioGRID) [PMID 26496610]; SRSF10 (BioGRID) [PMID 27503909]; SRSF7 (BioGRID) [PMID 27503909]; SS18L2 (BioGRID) [PMID 27503909]; SSBP1 (BioGRID) [PMID 27503909]; STAT6 (BioGRID) [PMID 27503909]; STIP1 (BioGRID) [PMID 35182481]; STUB1 (BioGRID) [PMID 35831314].
FBXO7 interacts with STYX (BioGRID) [PMID 27503909]; TAF1 (BIND) [PMID 15899964]; TAF9B (BioGRID) [PMID 27503909]; TARDBP (BioGRID) [PMID 27503909]; TBC1D3P2 (BioGRID) [PMID 27503909]; TBPL1 (BioGRID) [PMID 27503909]; TC2N (BioGRID) [PMID 27503909]; TCP1 (BioGRID) [PMID 27503909]; TCP10L3 (BioGRID) [PMID 27503909]; TEAD4 (BioGRID) [PMID 27503909]; TEC (BioGRID) [PMID 27503909]; TECR (BioGRID) [PMID 27503909]; TECRL (BioGRID) [PMID 27503909]; TENT5D (BioGRID) [PMID 27503909]; TEX29 (BioGRID) [PMID 27503909]; TGIF2 (BioGRID) [PMID 27503909]; THAP7 (BioGRID) [PMID 27503909]; TKT (BioGRID) [PMID 35182481]; TLE3 (BioGRID) [PMID 27503909]; TMED10 (BioGRID) [PMID 27503909]; TMEM120A (BioGRID) [PMID 27503909]; TMEM237 (BioGRID) [PMID 27503909]; TMOD2 (BioGRID) [PMID 27503909]; TMPRSS5 (BioGRID) [PMID 27503909]; TOMM20 (BioGRID) [PMID 27503909, 35182481].
FBXO7 interacts with TP53 (BIND) [PMID 14980218]; TRAF2 (IntAct/BioGRID) [PMID 22212761, 25029497, 28514442, 35831314]; TRAPPC12 (BioGRID) [PMID 27503909]; TRIB3 (BioGRID) [PMID 27503909]; TRIM11 (BioGRID) [PMID 33961781]; TRIM25 (BioGRID) [PMID 29117863]; TRIM44 (BioGRID) [PMID 27503909]; TRIM67 (BioGRID) [PMID 36215168]; TSBP1 (BioGRID) [PMID 27503909]; TSHR (BioGRID) [PMID 26186194, 33961781]; TSLP (BioGRID) [PMID 27503909]; TTC3 (IntAct) [PMID 35914814]; TTC38 (IntAct/BioGRID) [PMID 28514442, 33961781]; TTC9C (BioGRID) [PMID 33961781]; TUBB2A (BioGRID) [PMID 27503909]; TUBB4A (BioGRID) [PMID 27503909]; TUBB4B (BioGRID) [PMID 27503909]; TUBB6 (BioGRID) [PMID 27503909]; UBA52 (BioGRID) [PMID 27503909]; UBB (BioGRID) [PMID 27503909]; UBC (BioGRID) [PMID 16196087, 27503909]; UBE2D1 (BioGRID) [PMID 27503909]; UBE2D2 (BioGRID) [PMID 10531035, 27503909]; UBE2D3 (BioGRID) [PMID 27497298, 27503909]; UBE2E1 (BioGRID) [PMID 27503909].
FBXO7 interacts with UBE2J2 (BioGRID) [PMID 27503909]; UBE2M (BioGRID) [PMID 27503909, 28581483]; UBL4A (BioGRID) [PMID 34060591]; UBR5 (BioGRID) [PMID 27503909]; UBXN6 (BioGRID) [PMID 33961781]; UROD (BioGRID) [PMID 27503909]; USF1 (BioGRID) [PMID 27503909]; USH1C (BioGRID) [PMID 27503909]; UXS1 (BioGRID) [PMID 27503909]; UXT (BioGRID) [PMID 27503909, 33010352]; VCPIP1 (BioGRID) [PMID 33961781]; VPS16 (BioGRID) [PMID 27503909]; VRK3 (BioGRID) [PMID 27503909]; WDR18 (BioGRID) [PMID 27503909]; WDR24 (BioGRID) [PMID 27503909]; WDR6 (BioGRID) [PMID 27503909]; WDR77 (BioGRID) [PMID 27503909]; XPO1 (BioGRID) [PMID 21378169]; XPOT (IntAct/BioGRID) [PMID 26496610]; XRN1 (BioGRID) [PMID 27503909]; YAF2 (IntAct/BioGRID) [PMID 28514442, 33961781]; YPEL5 (BioGRID) [PMID 27503909]; ZBTB44 (BioGRID) [PMID 27503909]; ZBTB48 (IntAct/BioGRID) [PMID 26496610]; ZC2HC1C (BioGRID) [PMID 27503909].
FBXO7 interacts with ZFYVE21 (BioGRID) [PMID 27503909]; ZKSCAN8 (BioGRID) [PMID 27503909]; ZMYM5 (BioGRID) [PMID 27503909]; ZNF252P-AS1 (BioGRID) [PMID 33961781]; ZNF462 (BioGRID) [PMID 27503909]; ZNF574 (BioGRID) [PMID 27503909]; ZNF684 (BioGRID) [PMID 27503909]; ZNF688 (BioGRID) [PMID 27503909]; ZNF785 (BioGRID) [PMID 27503909]; ZNG1B (BioGRID) [PMID 33961781]; ZNRD2 (BioGRID) [PMID 33961781]; ZRANB1 (BioGRID) [PMID 35944360].
FBXO7 is in a complex with CUL1 (IntAct) [PMID 14681455, 15520277, 34445249, 36261086]; RBX1 (IntAct) [PMID 14681455, 15520277, 34445249, 36261086]; SKP1 (IntAct) [PMID 14681455, 15520277, 34445249, 36261086].